Organism: Xenopus laevis
Source: Alliance of Genome Resources disease annotations
Evidence codes: IEA electronic annotation

Associated genes (17):
- phyh.S (phytanoyl-CoA 2-hydroxylase S homeolog): implicated via orthology, IEA based on PHYH (Hsa)
- loxhd1.S (lipoxygenase homology PLAT domains 1 S homeolog): implicated via orthology, IEA based on LOXHD1 (Hsa)
- cdh1.S (cadherin 1, type 1 S homeolog): implicated via orthology, IEA based on CDH1 (Hsa)
- acss2.L (acyl-CoA synthetase short chain family member 2, gene 1 L homeolog): implicated via orthology, IEA based on ACSS2 (Hsa)
- meis2.S (Meis homeobox 2 S homeolog): implicated via orthology, IEA based on MEIS2 (Hsa)
- meis2.L (Meis homeobox 2 L homeolog): implicated via orthology, IEA based on MEIS2 (Hsa)
- axin2l.S (axin 2 like S homeolog): implicated via orthology, IEA based on AXIN2 (Hsa)
- gstt1.L (glutathione S-transferase theta 1 L homeolog): implicated via orthology, IEA based on GSTT1 (Hsa)
- myh9.S (myosin heavy chain 9 S homeolog): implicated via orthology, IEA based on MYH9 (Hsa)
- cdh1.L (cadherin 1, type 1 L homeolog): implicated via orthology, IEA based on CDH1 (Hsa)
- loxhd1.L (llipoxygenase homology PLAT domains 1 L homeolog): implicated via orthology, IEA based on LOXHD1 (Hsa)
- myh9.L (myosin heavy chain 9 L homeolog): implicated via orthology, IEA based on MYH9 (Hsa)
- acss2.2.L (acyl-CoA synthetase short-chain family member 2, gene 2 L homeolog): implicated via orthology, IEA based on ACSS2 (Hsa)
- phyh.L (phytanoyl-CoA 2-hydroxylase L homeolog): implicated via orthology, IEA based on PHYH (Hsa)
- axin2l.L (axin 2 like L homeolog): implicated via orthology, IEA based on AXIN2 (Hsa)
- acss2.2.S (acyl-CoA synthetase short-chain family member 2, gene 2 S homeolog): implicated via orthology, IEA based on ACSS2 (Hsa)
- gstm1.S (glutathione S-transferase mu 1 S homeolog): implicated via orthology, IEA based on GSTM1 (Hsa)

Further genes annotated to more specific terms (81):
flnb.L, yap1.L, tubb.L, kdm1a.S, lrrc32.S, nectin1.S, mapre2.S, specc1l.L, dlx4.L, b3glct.L, mthfd1.L, ripk4.L, slc19a1.L, msx1.L, ctnnd1.L, kdm1a.L, lrrc32.2.L, piezo2.S, mapre2.L, acvr1.L, nectin1.L, grhl3.S, col21a1.L, nog.L, nedd4l.S,
sumo1.L, irf6.S, fgf1.L, col21a1.S, dlx4.S, irf6.2.L, sdc2.L, piezo2.L, grhl3.L, fgf1.S, tubb.S, sdc2.S, mid1.S, gdf6.L, tox3.L, bmp4.S, col2a1.L, foxe1.S, tp63.S, mthfr.S, foxe1.L, pomt1.S, tbx22.L, bmp4.L, ror2.L,
nedd4l.L, irf6.2.S, b3glct.S, tp63.L, amotl1.L, col2a1.S, lrrc32.L, amotl1.S, mid1.L, yap1.S, kif7.L, sumo1.S, alx1.L, acvr1.S, nog.S, tox3.S, fgfr1.L, ripk4.S, gdf6.S, mthfr.L, chuk.S, msx1.S, hoxa2.L, alx1.S, specc1l.S,
hoxa2.S, stac3.S, stac3.L, ror2.S, fgfr1.S, tbx22.S

Disease: orofacial cleft
A physical disorder that is characterized by cleft lip and/or cleft palate that result in feeding, speech and hearing problems caused by failures during development.
Identifier: DOID:0050567
Synonyms: CLEFT LIP/PALATE; cleft lip or cleft palate; nonsyndromic cleft lip/palate; nonsyndromic orofacial cleft; OFC; orofacial clefting
Parent terms: is a physical disorder; is a syndrome; is a Jaw Abnormalities; is a Mouth Abnormalities; is a lip disease
Child terms with annotated genes: craniofaciocardiohepatic syndrome (2); orofacial cleft 5 (2); orofacial cleft 7 (2); orofacial cleft 8 (2); orofacial cleft 10 (2); orofacial cleft 11 (2); orofacial cleft 15 (2); orofacial cleft 6 (3); oblique facial clefting 1 (2); cleft palate (58); cleft lip (46)
